mature B cell differentiation involved in immune response
Homo sapiens, Gene Ontology annotations

The process in which a naive B cell acquires the specialized features of a mature or memory B cell during an immune response.

Identifier: GO:0002313
Parent terms: is a B cell activation involved in immune response; is a mature B cell differentiation
Child terms with annotated genes: germinal center B cell differentiation (7); marginal zone B cell differentiation (10); follicular B cell differentiation (3); plasma cell differentiation (2); memory B cell differentiation (1)
Aspect: biological process
Evidence codes: IEA electronic annotation; ISS sequence or structural similarity; TAS traceable author statement

Genes annotated directly (4):
- FCGR2B (Fc gamma receptor IIb): involved in, TAS PMID:26683154
- RAG2 (recombination activating 2): involved in, IEA
- IL40 (interleukin 40): involved in, ISS
- GPR183 (G protein-coupled receptor 183): involved in, ISS; IEA

Further genes annotated to more specific terms (19):
DOCK11, PHF14, JMJD1C, DLL1, ST3GAL1, DOCK10, SPI1, IRF8, IL6, NOTCH2, CDH17, IL21, POU2AF1, TAOK3, ADAM10, NFKBIZ, LFNG, PTK2B, MFNG
